Relations of Homo sapiens ECM1 in curated interaction databases, through Pathway Commons

ECM1 interacts with A1CF (IntAct/BioGRID) [PMID 32296183]; ACTN3 (IntAct/BioGRID) [PMID 32296183]; AHDC1 (BioGRID) [PMID 33961781]; AIRIM (IntAct/BioGRID) [PMID 32296183]; ALDH3A1 (BioGRID) [PMID 33961781]; AMTN (BioGRID) [PMID 33961781]; ARPC1B (BioGRID) [PMID 36380368]; ATN1 (IntAct/BioGRID/HPRD) [PMID 16713569]; ATP23 (BioGRID) [PMID 33961781]; ATP6AP2 (BioGRID) [PMID 33961781]; BCAS2 (IntAct/BioGRID) [PMID 32296183]; BNIP3L (IntAct/BioGRID) [PMID 21988832]; BUB1B (IntAct/BioGRID) [PMID 32707033]; C22orf39 (BioGRID) [PMID 33961781]; CA8 (IntAct/BioGRID) [PMID 26186194, 28514442]; CCDC51 (IntAct/BioGRID) [PMID 26186194, 28514442]; CCNC (BioGRID) [PMID 33961781]; CCNF (BioGRID) [PMID 36114006]; CD274 (BioGRID) [PMID 32941674]; CDK10 (IntAct/BioGRID) [PMID 32707033]; CDKL3 (IntAct/BioGRID) [PMID 32707033]; CFAP298 (IntAct/BioGRID) [PMID 26186194, 28514442, 33961781]; CFI (IntAct/BioGRID) [PMID 26186194, 28514442]; COL6A1 (BioGRID) [PMID 33961781]; COX20 (IntAct/BioGRID) [PMID 28514442].
ECM1 interacts with CPTP (IntAct/BioGRID) [PMID 21988832]; CSNK1D (IntAct/BioGRID) [PMID 32707033]; CTU1 (BioGRID) [PMID 33961781]; CTU2 (BioGRID) [PMID 33961781]; CUL1 (IntAct/BioGRID) [PMID 28514442]; CYLD (BioGRID) [PMID 27591049]; CYSRT1 (IntAct/BioGRID) [PMID 32296183]; DDIAS (BioGRID) [PMID 28079882]; DDX39B (BioGRID) [PMID 32989256]; DPPA4 (IntAct/BioGRID) [PMID 28514442]; DTX2 (IntAct/BioGRID) [PMID 32296183]; DYRK3 (IntAct/BioGRID) [PMID 32707033]; E2F6 (BioGRID) [PMID 33961781]; ENKD1 (IntAct/BioGRID) [PMID 32296183]; ERCC3 (BioGRID) [PMID 33961781]; ESR2 (BioGRID) [PMID 29509190]; FASLG (IntAct/BioGRID) [PMID 32296183]; FASTK (IntAct/BioGRID) [PMID 32707033]; FBLN1 (HPRD) [PMID 15990087]; FKBP6 (IntAct/BioGRID) [PMID 32296183]; FN1 (BioGRID) [PMID 33961781]; FRMD1 (IntAct/BioGRID) [PMID 28514442]; FRS3 (IntAct/BioGRID) [PMID 32296183]; FTH1 (IntAct/BioGRID) [PMID 28514442]; FXR1 (IntAct/BioGRID) [PMID 21653829].
ECM1 interacts with GCM2 (IntAct/BioGRID) [PMID 32296183]; GLYR1 (IntAct/BioGRID) [PMID 28514442]; GMCL1 (IntAct/BioGRID) [PMID 26186194, 28514442, 33961781]; GNE (IntAct/BioGRID) [PMID 32296183]; GPANK1 (IntAct/BioGRID) [PMID 32296183]; GRN (IntAct/BioGRID) [PMID 32296183]; HECW2 (BioGRID) [PMID 24163370]; HIBADH (BioGRID) [PMID 33961781]; HOXC8 (IntAct/BioGRID) [PMID 32296183]; HSPG2 (HPRD) [PMID 12604605]; IL2RB (BioGRID) [PMID 21217760]; IRAK3 (IntAct/BioGRID) [PMID 21988832]; ITGB4 (IntAct/BioGRID) [PMID 32296183]; KLHL38 (IntAct/BioGRID) [PMID 32296183]; KRTAP5-3 (IntAct/BioGRID) [PMID 32296183]; KRTAP9-3 (IntAct/BioGRID) [PMID 32296183]; LCE2A (IntAct/BioGRID) [PMID 32296183]; LIN7A (IntAct/BioGRID) [PMID 32296183]; LMO4 (IntAct/BioGRID) [PMID 32296183]; LOXL2 (BioGRID) [PMID 31409639]; MAP3K7 (IntAct/BioGRID) [PMID 32707033]; MAPK1 (BioGRID) [PMID 33961781]; MAPK3 (BioGRID) [PMID 33961781]; MCL1 (IntAct/BioGRID) [PMID 26186194, 28514442]; MKRN3 (IntAct/BioGRID) [PMID 32296183].
ECM1 interacts with MMRN1 (IntAct/BioGRID) [PMID 26186194, 28514442]; MRPL39 (BioGRID) [PMID 33961781]; MYC (BioGRID) [PMID 29467282]; NFX1 (BioGRID) [PMID 31059266]; NHLRC2 (BioGRID) [PMID 31594818]; NPPA (IntAct/BioGRID) [PMID 28514442, 33961781]; NSG2 (IntAct/BioGRID) [PMID 28514442]; PAK2 (IntAct/BioGRID) [PMID 32707033]; PI4K2A (BioGRID) [PMID 33961781]; PI4KA (IntAct/BioGRID) [PMID 28514442]; PI4KAP1 (BioGRID) [PMID 33961781]; PLCZ1 (IntAct/BioGRID) [PMID 28514442]; PRKAG1 (IntAct/BioGRID) [PMID 32707033]; PRKAR2B (IntAct/BioGRID) [PMID 32296183]; PRNP (BioGRID) [PMID 36543142]; RBFOX1 (IntAct/BioGRID) [PMID 28514442]; RERE (IntAct/BioGRID/HPRD) [PMID 16713569]; RNASEH1 (BioGRID) [PMID 33961781]; RNGTT (BioGRID) [PMID 28675297]; RNPC3 (BioGRID) [PMID 33961781]; RPN2 (BioGRID) [PMID 36168628]; SAMD11 (IntAct/BioGRID) [PMID 32296183]; SARAF (BioGRID) [PMID 33961781]; SGTB (IntAct/BioGRID) [PMID 32296183]; SH2D3A (BioGRID) [PMID 33961781].
ECM1 interacts with SLC35F2 (BioGRID) [PMID 33961781]; SLC9A5 (BioGRID) [PMID 33961781]; SNRPC (IntAct/BioGRID) [PMID 32296183]; SNTG1 (BioGRID) [PMID 33961781]; SOX2 (BioGRID) [PMID 34732716]; SRPK1 (IntAct/BioGRID) [PMID 23602568]; SRRT (BioGRID) [PMID 33961781]; STX17 (BioGRID) [PMID 33961781]; TBC1D22B (IntAct/BioGRID) [PMID 28514442, 33961781]; TEFM (BioGRID) [PMID 33961781]; TGM2 (BioGRID) [PMID 33961781]; TGOLN2 (BioGRID) [PMID 35696571]; TNIP1 (BioGRID) [PMID 36898370]; TRIM31 (BioGRID) [PMID 34650049]; TRIM67 (BioGRID) [PMID 36215168]; TRIM68 (BioGRID) [PMID 33961781]; UBQLN1 (IntAct/BioGRID) [PMID 32296183]; UBQLN2 (IntAct/BioGRID) [PMID 32296183]; VHL (BioGRID) [PMID 33961781]; YAF2 (BioGRID) [PMID 33961781]; YES1 (IntAct/BioGRID) [PMID 32707033]; ZDHHC19 (BioGRID) [PMID 33961781]; ZIC1 (IntAct/BioGRID) [PMID 28514442, 33961781]; ZRANB1 (BioGRID) [PMID 35944360]; ZSCAN12 (IntAct/BioGRID) [PMID 28514442].